Kidney Failure
Homo sapiens, Harmonizome dataset HuGE Navigator Gene-Phenotype Associations

A kidney disease characterized by the failure of the kidneys to adequately filter waste products from the blood. (Human Disease Ontology, DOID_1074)

Set type: phenotype
Association: gene-phenotype associations by automated GWAS curation
Measurement: genetic association by text-mining

Genes (47):
ABCB1, ABCC2, ABCC4, ACE, ADAMTS9, ADD1, ADM, AGT, AGTR1, APOE, CAMK1D, CCL2, CDC123, CDKAL1, CDKN2A, CDKN2B, CHGA, CLCN5, CYP3A5, FTO, GHRL, HFE, HHEX, HLA-DQA1, IFNG,
IGF2BP2, IL10, IL1RN, IL2, IL4, IL6, JAZF1, KCNQ1, MTHFR, NOTCH2, SDC2, SLC22A11, SLC22A6, SLC30A8, SLCO1B3, TCF7L2, TGFB1, THADA, TNF, TSPAN8, VDR, WFS1
